Organism: Drosophila melanogaster
Source: Alliance of Genome Resources curated wild-type expression

Genes expressed here (1):
- Ir31a (Ionotropic receptor 31a): (adult stage, in situ reporter) PMID:21940430

Structure: antennal lobe glomerulus VL2p
VL2 glomerulus at the ventroposterior edge of VL2a, dorsolateral to VL1.
Identifier: FBbt:00007107
Synonyms: antennal lobe glomerulus VL2 posterior compartment; VL2p
Parent terms: is a antennal lobe glomerulus VL2; is a adult olfactory antennal lobe glomerulus
